# response to anesthetic (GO:0072347)

Organism: Rattus norvegicus
Source: miEAA, GO Annotations indirect mature

microRNAs (7):
- rno-miR-206-3p
- rno-let-7d-5p
- rno-miR-433-3p
- rno-miR-376b-5p
- rno-miR-124-3p
- rno-miR-10b-5p
- rno-miR-134-5p
